Organism: Candida albicans SC5314
Source: Gene Ontology annotations
Aspect: biological process
Evidence codes: IBA biological aspect of ancestor

Genes annotated directly (1):
- CAALFM_C402820WA (MutS family protein): involved in, IBA

GO term: chiasma assembly
The cell cycle process in which a connection between chromatids assembles, indicating where an exchange of homologous segments has taken place by the crossing-over of non-sister chromatids.
Identifier: GO:0051026
Parent terms: is a cellular component assembly; is a meiotic cell cycle process; part of homologous chromosome pairing at meiosis; part of reciprocal meiotic recombination
